Organism: Homo sapiens
Source: Harmonizome dataset Pathway Commons Protein-Protein Interactions
Set type: interacting protein
Association: protein-protein associations from low-throughput or high-throughput protein-protein interaction data
Measurement: association by data aggregation

Genes (1398):
A1CF AARS1 ABAT ABCD1 ABCE1 ABCF1 ABT1 ACAA1 ACACA ACAD9 ACO2 ACOT13 ACOT8 ACOT9 ACSL5 ACTA1 ACTB ACTBL2 ACTC1 ACTG1 ACTG2 ACTN1 ACTN2 ACTN3 ACTN4
ACTR1B ACTR3 ADD1 ADD3 ADK AFDN AFG3L2 AGPAT5 AHCY AHNAK AIFM1 AIMP1 AIMP2 AKAP8 AKR1C1 ALAD ALDH18A1 ALDH1B1 ALDH1L2 ALDH2 ALDH8A1 ALDOA ALDOC ALKBH5 ALYREF
ANP32A ANP32B ANXA1 ANXA2 AP1B1 AP1G2 AP2A1 AP2A2 AP2B1 AP2M1 AP3B1 AP3D1 APEH APEX1 API5 APOBEC3C APP AQR ARF1 ARF6 ARHGAP1 ARHGAP4 ARHGEF1 ARHGEF2 ARHGEF7
ARL2 ARPC3 ARPC4 ARRB1 ASB15 ASF1A ASNS ASPH ATAD1 ATAD3A ATAD3C ATG7 ATIC ATL3 ATP1A1 ATP1A2 ATP1A3 ATP1A4 ATP2A1 ATP2A2 ATP2A3 ATP2B1 ATP2B2 ATP2B3 ATP2B4
ATP4A ATP5F1A ATP5F1B ATP5F1C ATP5F1D ATP5PB ATP5PO ATP6V1A ATP6V1B2 ATP6V1H ATXN10 ATXN2L AUH BABAM2 BAG2 BAG3 BAG6 BCAR3 BCLAF1 BMP2K BROX BUB3 BUD23 BUD31 BYSL
BZW1 BZW2 C10orf90 C19orf53 C1QBP CACYBP CAD CALD1 CALML5 CAMK2D CAMK2G CAND1 CANX CAP1 CAPN2 CAPRIN1 CAPZA1 CAPZB CARD9 CARS1 CAT CAVIN1 CBX3 CCAR1 CCDC124
CCDC59 CCDC88C CCNA1 CCT2 CCT3 CCT4 CCT5 CCT6A CCT7 CCT8 CDC37 CDC42 CDC5L CDC73 CDK2 CDK5 CDK6 CDKN2A CDKN2AIP CELF1 CELF2 CFAP410 CFL1 CHCHD1 CHD3
CHERP CHI3L1 CHTF18 CIRBP CKAP4 CKAP5 CLGN CLIC1 CLIC2 CLIC5 CLNS1A CLPB CLPX CLTB CLTC CLTCL1 CMYA5 CNBP CNDP2 CNN2 CNOT1 CNOT10 CNOT11 CNOT3 CNP
COBLL1 COL17A1 COLGALT1 COMT COPA COPB1 COPB2 COPE COPG1 COPG2 COQ8A CORO1B CORO1C CORO7 COX6C CPNE1 CPSF1 CPSF2 CPSF3 CPSF6 CPSF7 CPT1A CRYBG1 CS CSDE1
CSE1L CSNK2A1 CSNK2B CSTF1 CSTF2 CSTF3 CTNND1 CTPS1 CTPS2 CTSD CTTN CUL2 CUL3 CUL4A CUL4B CWF19L1 CYB5R4 CYFIP1 CYFIP2 CYRIA CYRIB DAB2 DAGLB DAP3 DARS1
DARS2 DAZAP1 DBR1 DCPH1 DCTN2 DCXR DDB1 DDOST DDX1 DDX17 DDX18 DDX21 DDX23 DDX39B DDX3X DDX3Y DDX4 DDX42 DDX46 DDX47 DDX5 DDX50 DDX54 DDX55 DDX56
DDX6 DECR1 DECR2 DHCR24 DHCR7 DHRS2 DHX15 DHX16 DHX29 DHX30 DHX38 DHX8 DHX9 DIAPH1 DIMT1 DIS3 DKC1 DLD DLST DNAJA1 DNAJA2 DNAJA3 DNAJB1 DNAJB11 DNAJC9
DNM1 DNM1L DNM2 DNM3 DOCK8 DPM3 DPY30 DPYSL2 DRG1 DSP DTD1 DTYMK DUS3L DYNC1H1 DYNC1I2 DYNC1LI2 ECPAS EEF1A1 EEF1A1P5 EEF1A2 EEF1B2 EEF1D EEF1E1 EEF1G EEF2
EFTUD2 EHHADH EIF2S1 EIF2S2 EIF2S3 EIF3A EIF3B EIF3C EIF3D EIF3E EIF3F EIF3G EIF3H EIF3I EIF3K EIF3L EIF3M EIF4A1 EIF4A2 EIF4B EIF4E EIF4G1 EIF4G3 EIF4H EIF5
EIF5B ELAVL1 ELMO2 EMG1 EML4 ENO1 EPB41 EPB41L1 EPB41L2 EPHA3 EPN1 EPRS1 EPS15 ERGIC3 ERH ERI1 ERLIN1 ERLIN2 ESF1 ESYT1 ESYT2 ETFA EWSR1 EXOC5 EXOSC4
EXOSC5 EXOSC6 EZR FAF2 FAM120A FAR1 FARP1 FARSA FARSB FASN FASTKD2 FAU FBL FCF1 FDFT1 FEN1 FERMT2 FERMT3 FGFBP1 FIP1L1 FIS1 FKBP1A FKBP8 FLNA FLNB
FLOT1 FLOT2 FMR1 FN1 FSCN1 FUBP1 FUBP3 FUS FXR1 G3BP1 G3BP2 G6PD GALE GALK1 GANAB GAPDH GAR1 GARS1 GART GDF15 GDI2 GEMIN5 GFAP GFPT1 GFPT2
GLRX3 GLUD1 GMPS GNA12 GNA13 GNAI2 GNAI3 GNAL GNAO1 GNAS GNAT3 GOT1 GPI GPKOW GRK2 GRK3 GSK3B GSN GSTK1 GSTO1 GTF2B GTF2E2 GTF2I GTF3C4 GTPBP1
GTPBP10 GTPBP4 GUF1 GVINP1 H1-0 H1-10 H1-2 H1-3 H1-4 H1-5 H2AC1 H2AC19 H2AZ2 H2BC11 H2BC12L H2BC3 H3-3A H4C6 HACD3 HADHA HADHB HARS1 HAT1 HAX1 HBD
HDAC1 HDAC5 HDHD5 HDLBP HEATR3 HEBP2 HELLS HEXIM1 HEXIM2 HGS HK1 HKDC1 HMGA1 HMGB1 HMGB2 HMGB3 HNF4A HNRNPA0 HNRNPA1 HNRNPA2B1 HNRNPA3 HNRNPAB HNRNPC HNRNPD HNRNPDL
HNRNPF HNRNPH1 HNRNPH2 HNRNPH3 HNRNPK HNRNPL HNRNPLL HNRNPM HNRNPR HNRNPU HNRNPUL1 HNRNPUL2 HPSE HS2ST1 HSD17B4 HSDL2 HSP90AA1 HSP90AA2P HSP90AA4P HSP90AB1 HSP90AB2P HSP90AB4P HSP90B1 HSPA1B HSPA4
HSPA5 HSPA8 HSPA9 HSPB1 HSPD1 HSPE1 HSPG2 HSPH1 HTATSF1 HUWE1 HYOU1 IARS1 IDH1 IDH2 IDI1 IFI16 IGF2BP1 IGF2BP2 IGF2BP3 IGF2R IGHA1 IGKC IK IKBIP IKBKB
IKBKE IKBKG ILF2 ILF3 ILK ILKAP IMMT IMP3 IMPDH2 INPP4B IPO4 IPO5 IPO7 IPO8 IPO9 IQGAP1 IQGAP3 ISG15 ISY1 ITGA4 ITGA5 ITGAV ITGB1 ITGB2 JUP
KANK2 KARS1 KCNAB2 KCTD12 KHDRBS1 KHSRP KIDINS220 KIF2A KIF5A KIF5B KIF5C KLC1 KPNA2 KPNA4 KPNB1 KRT1 KRT10 KRT18 KRT19 KRT2 KRT31 KRT5 KRT77 KRT8 KTN1
KYNU LAD1 LAMA5 LANCL1 LARP1 LARP4 LARP4B LARS1 LAS1L LASP1 LBR LCP1 LDHA LDHAL6A LDHB LGALS1 LIG3 LIN7C LMAN2 LPCAT1 LPCAT2 LRBA LRPPRC LRRC47 LRRC59
LRRC8C LRRK2 LSG1 LSM1 LSM12 LSM14A LSM14B LSM2 LSM3 LSM4 LSM6 LSM7 LUC7L LUC7L2 LUC7L3 LYZ M6PR MACC1 MACF1 MAGED2 MAN1B1 MAP1S MAP4 MAPK1 MAPRE1
MARCKS MARCKSL1 MARK2 MARS1 MATR3 MCM2 MCM3 MCM4 MCM5 MCM6 MDH2 MDM2 MDN1 ME2 MED1 MED14 MGME1 MICU1 MMRN1 MMS19 MOGS MPG MPHOSPH10 MPO MPP1
MRM1 MRPL11 MRPL13 MRPL16 MRPL40 MRPL48 MRPS11 MRPS12 MRPS14 MRPS18B MRPS18C MRPS2 MRPS23 MRPS27 MRPS28 MRPS31 MRPS34 MRPS35 MRPS6 MRPS7 MRPS9 MRTO4 MSH2 MSH5 MSH6
MSN MTA2 MTDH MTHFD1 MTHFD1L MTHFD2 MTR MTREX MYBBP1A MYH10 MYH9 MYL1 MYL12A MYL12B MYL4 MYL6 MYO1B MYO1C MYO1D MYO1E MYO1F NAA15 NAA38 NACA NAPA
NAPG NARS1 NARS2 NAT1 NAT10 NCAPG NCBP1 NCKAP1L NCLN NCSTN NDUFA2 NDUFA5 NDUFA9 NDUFB4 NDUFS1 NDUFS3 NDUFV2 NECAP2 NEDD8 NEK9 NELFA NELFB NELFCD NELFE NFATC2IP
NHERF1 NHP2 NIBAN1 NIF3L1 NME1 NME2 NMT1 NOA1 NOB1 NOC4L NOLC1 NOMO1 NOMO2 NONO NOP14 NOP16 NOP53 NOP58 NOP9 NPEPPS NPLOC4 NPM1 NRDC NSDHL NSF
NSRP1 NSUN2 NTPCR NUCLEOLIN NUDT21 NUFIP2 NUMA1 NUP107 NUP133 NUP155 NUP160 NUP205 NUP210 NUSAP1 NXF1 OCIAD2 OGDH OGDHL OLA1 OPA1 OPLAH OTUB1 OTULINL OXSR1 P4HB
PA2G4 PABPC1 PABPC3 PABPC4 PABPN1 PAFAH1B2 PAICS PARN PARP1 PATL1 PBXIP1 PCBP1 PCBP2 PCK2 PCMT1 PCNA PDAP1 PDCD10 PDCD5 PDCD6 PDCD6IP PDF PDHA1 PDHB PDIA3
PDIA4 PDIA6 PDLIM5 PECR PEG10 PEG3 PELP1 PES1 PFKL PFKP PFN1 PGAM5 PGD PGK1 PGM2 PGM3 PHB1 PHGDH PI4KA PICALM PIP4K2A PKLR PKM PKP3 PLAA
PLCB3 PLEC PLIN3 PLK1 PLOD1 PLOD3 PLS1 PLS3 PNN PNO1 PNPLA6 POLD1 POLD2 POLD3 POLDIP3 POLR1A POLR1C POLR1G POLR2A POLR2B POLR2C POLR2D POLR2E POLR2H POLR2I
POLR3A POLR3C POLR3D POLRMT POP1 POP5 PPA2 PPID PPIG PPIL4 PPP1CA PPP1CB PPP1CC PPP1R10 PPP2CA PPP2CB PPP2R1A PPP2R2A PPP2R2D PPP6C PPT1 PRDX1 PRDX2 PRDX3 PRDX4
PRDX6 PRKAB1 PRKACA PRKACB PRKAG1 PRKAR2A PRKCB PRKCD PRKDC PRMT1 PRMT5 PRP4K PRPF19 PRPF3 PRPF31 PRPF4 PRPF6 PRPF8 PRPS2 PRR4 PRRC2A PRRC2C PRXL2A PSIP1 PSMA2
PSMA5 PSMA6 PSMA7 PSMB1 PSMB2 PSMB3 PSMB5 PSMC1 PSMC3 PSMC4 PSMC5 PSMC6 PSMD1 PSMD11 PSMD12 PSMD13 PSMD14 PSMD2 PSMD3 PSMD5 PSMD6 PSMD7 PSMG1 PSMG2 PSPC1
PTBP1 PTBP3 PTCD1 PTCD3 PTGES3 PTGS2 PTK2B PUF60 PUS1 PUS7 PUS7L PYCR1 PYGB QARS QKI RAB10 RAB11B RAB1A RAB35 RAB5C RAB7A RAC1 RACK1 RAE1 RALY
RAN RANBP2 RAP1B RAP2B RAP2C RARS1 RARS2 RASAL3 RAVER1 RBBP4 RBM10 RBM12 RBM14 RBM15 RBM19 RBM22 RBM26 RBM27 RBM3 RBM39 RBM42 RBMX RCC1 RCC2 RECQL
RFC1 RFC2 RFC3 RFC4 RFC5 RIN2 RNASEH1 RNH1 RNMT RNPEP RO60 ROCK2 RPA1 RPA2 RPL10A RPL11 RPL12 RPL13 RPL13A RPL14 RPL15 RPL17 RPL18 RPL19 RPL21
RPL22 RPL23 RPL23A RPL24 RPL26 RPL26L1 RPL27 RPL27A RPL28 RPL29 RPL3 RPL31 RPL32 RPL35 RPL36 RPL36A RPL37 RPL38 RPL4 RPL5 RPL6 RPL7 RPL7A RPL8 RPLP0
RPLP2 RPN1 RPP30 RPP38 RPS10 RPS11 RPS12 RPS13 RPS14 RPS15 RPS15A RPS16 RPS17 RPS18 RPS19 RPS19BP1 RPS2 RPS20 RPS23 RPS24 RPS25 RPS26 RPS27 RPS28 RPS29
RPS3 RPS3A RPS4X RPS4Y1 RPS4Y2 RPS5 RPS6 RPS6KA1 RPS6KA2 RPS6KA3 RPS7 RPS8 RPS9 RPSA RRM1 RRP12 RSL1D1 RSU1 RTCA RTCB RTRAF RUVBL1 RUVBL2 S100A10 SAFB2
SAMHD1 SAR1A SARNP SARS1 SART1 SART3 SCAF11 SCAF4 SCAMP3 SCCPDH SCFD2 SCRIB SCYL1 SDAD1 SDHA SEC22B SEC23A SEC23B SEC24C SEC31A SEC61B SEC63 SENP3 SEPTIN2 SEPTIN7
SEPTIN9 SERBP1 SERPINA12 SERPINB8 SERPINH1 SET SF1 SF3A1 SF3A2 SF3A3 SF3B1 SF3B2 SF3B3 SF3B4 SF3B5 SFPQ SFXN1 SFXN3 SGPL1 SH3BP1 SHC1 SHMT2 SIN3A SIPA1 SIRT7
SLC1A3 SLC1A5 SLC25A1 SLC25A11 SLC25A12 SLC25A13 SLC25A22 SLC25A24 SLC25A3 SLC25A4 SLC25A5 SLC25A6 SLC3A2 SLC7A5 SLFN5 SLIRP SMAP1 SMAP2 SMARCAL1 SMARCB1 SMARCC1 SMCHD1 SMU1 SNAP23 SND1
SNRNP200 SNRNP70 SNRPA SNRPA1 SNRPB SNRPB2 SNRPC SNRPD1 SNRPD2 SNRPD3 SNRPE SNU13 SOX15 SPAG17 SPATA7 SPATS2L SPTAN1 SPTBN1 SPTLC1 SQOR SREK1 SRI SRP14 SRP9 SRPRA
SRPRB SRRT SRSF1 SRSF11 SRSF2 SRSF3 SRSF4 SRSF5 SRSF6 SRSF7 SRSF9 SSB SSBP1 SSR4 ST13 STAT3 STAU1 STIP1 STOM STON2 STRAP STX4 STXBP2 STXBP3 SUB1
SUMO1 SUMO2 SUMO3 SUN2 SUPT4H1 SUPT5H SUPV3L1 SURF4 SYMPK SYNCRIP SYNE1 TAF1 TAF15 TAGLN2 TARDBP TARS1 TBL2 TCP1 TDRD5 TECR TERF1 TERF2 TFAM TFB2M TFE3
TFG TFPI TFRC TGM2 THOC1 THRAP3 TIA1 TIAL1 TIMM44 TIMM50 TJP1 TJP2 TK1 TKT TLN1 TMED10 TMEM109 TMEM214 TMPO TMX1 TNFRSF10D TNPO1 TNPO2 TOE1 TOP1
TOR1AIP1 TOX4 TP53 TPI1 TPM1 TPM3 TPP1 TPR TRA2B TRAP1 TRIM25 TRIM28 TRIM29 TRIP13 TRMT112 TRMT2A TRMT6 TRMT61A TRMT61B TSLIG2 TSLIG3A TSLIG3B TSN TSR1 TTC9C
TTLL12 TUBA1A TUBA1B TUBA1C TUBA3C TUBAL3 TUBB TUBB1 TUBB2A TUBB3 TUBB4A TUBB4B TUBB6 TUBB8 TUBG1 TUFM TXN U2AF1 U2AF2 U2SURP UBA1 UBA52 UBA7 UBAP2L UBC
UBD UBE2L3 UBE2M UBE2N UBE3C UBE4B UGDH UHRF1 UQCRC2 USP10 USP15 USP26 USP39 USP7 USP9X VAPA VARS1 VARS2 VASP VCL VCP VDAC2 VHL VPS26A VPS28
VPS35 VPS45 VPS4A VPS54 WASF1 WASF2 WASHC5 WDR1 WDR5 WDR77 WWOX XAB2 XPO1 XPO4 XPO5 XPO7 XPOT XRCC1 XRCC4 XRCC5 XRCC6 XRN2 YARS2 YBX1 YBX3
YES1 YME1L1 YTHDF2 YTHDF3 YWHAB YWHAE YWHAG YWHAH YWHAQ YWHAZ ZC3H14 ZC3H15 ZC3H4 ZC3HAV1 ZCCHC8 ZFP91 ZMPSTE24 ZNF787 ZNFX1 ZRANB2 ZW10 ZWILCH ZYX

Gene list: ACLY
ATP citrate lyase. ATP citrate lyase is the primary enzyme responsible for the synthesis of cytosolic acetyl-CoA in many tissues. The enzyme is a tetramer (relative molecular weight approximately 440,000) of apparently identical subunits. It catalyzes the formation of acetyl-CoA and oxaloacetate from citrate and CoA with a concomitant hydrolysis of ATP to ADP and phosphate. The product, acetyl-CoA, serves several important biosynthetic pathways, including lipogenesis and cholesterogenesis. In nervous tissue, ATP citrate-lyase may be involved in the biosynthesis of acetylcholine. Multiple transcript variants encoding distinct isoforms have been identified for this gene. [provided by RefSeq, Dec 2014] (NCBI Entrez Gene Database, 47)
Link: http://www.ncbi.nlm.nih.gov/gene/47
